# neurodevelopmental disorder with spasticity, hypoplasia of the corpus callosum, and recurrent infections

Organism: Mus musculus
Source: Alliance of Genome Resources disease annotations
Evidence codes: IEA electronic annotation

An autosomal recessive intellectual developmental disorder that is characterized by global developmental delay apparent from infancy, failure to thrive with poor overall growth, delayed walking or inability to walk, and severe to profoundly impaired intellectual development with absent or poor speech, and that has material basis in homozygous mutation in the EIPR1 gene on chromosome 2p25.

Associated genes (1):
- Eipr1 (EARP complex and GARP complex interacting protein 1): implicated via orthology, IEA based on EIPR1 (Hsa)

Identifier: DOID:0081465
Parent terms: is a autosomal recessive intellectual developmental disorder
